rno-miR-130a-3p
Rattus norvegicus, miRDB v6.0

Method: targets predicted by MirTarget, scored from 50 to 100; a score above 80 is most likely real

Predicted targets, score 80 to 90 (82):
- Abcc5 (ATP binding cassette subfamily C member 5)
- Acsl1 (acyl-CoA synthetase long-chain family member 1)
- Ankib1 (ankyrin repeat and IBR domain containing 1)
- Arhgap1 (Rho GTPase activating protein 1)
- Armc6 (armadillo repeat containing 6)
- Atp2b2 (ATPase plasma membrane Ca2+ transporting 2)
- Blcap (BLCAP, apoptosis inducing factor)
- Bmpr2 (bone morphogenetic protein receptor type 2)
- Btbd7 (BTB domain containing 7)
- Btg1 (BTG anti-proliferation factor 1)
- Ccdc126 (coiled-coil domain containing 126)
- Cd69 (Cd69 molecule)
- Chmp3 (charged multivesicular body protein 3)
- Clcn3 (Cl-/H+ antiporter 3)
- Daam1 (dishevelled associated activator of morphogenesis 1)
- Ddx6 (DEAD-box helicase 6)
- Dll1 (delta like canonical Notch ligand 1)
- Dync1li2 (dynein, cytoplasmic 1 light intermediate chain 2)
- Fermt2 (FERM domain containing kindlin 2)
- Filip1 (filamin A interacting protein 1)
- Gja1 (gap junction protein, alpha 1)
- Gon4l (gon-4 like)
- Grb10 (growth factor receptor bound protein 10)
- Hs3st5 (heparan sulfate-glucosamine 3-sulfotransferase 5)
- Irf1 (interferon regulatory factor 1)
- Iscu (iron-sulfur cluster assembly enzyme)
- Itpr1 (inositol 1,4,5-trisphosphate receptor, type 1)
- Jade1 (jade family PHD finger 1)
- Kcna4 (potassium voltage-gated channel subfamily A member 4)
- Kcnk15 (potassium two pore domain channel subfamily K member 15)
- Ldlrad4 (low density lipoprotein receptor class A domain containing 4)
- Lrp4 (LDL receptor related protein 4)
- Lrrtm2 (leucine rich repeat transmembrane neuronal 2)
- Lurap1 (leucine rich adaptor protein 1)
- Mdfic (MyoD family inhibitor domain containing)
- Memo1 (mediator of cell motility 1)
- Mfsd6 (major facilitator superfamily domain containing 6)
- Miga2 (mitoguardin 2)
- Mmgt1 (membrane magnesium transporter 1)
- Mon2 (MON2 regulator of endosome-to-Golgi trafficking)
- Mtmr10 (myotubularin related protein 10)
- Nek9 (NIMA-related kinase 9)
- Nol4 (nucleolar protein 4)
- Pcnx1 (pecanex 1)
- Pcsk5 (proprotein convertase subtilisin/kexin type 5)
- Pgm2l1 (phosphoglucomutase 2-like 1)
- Plaa (phospholipase A2, activating protein)
- Pou3f2 (POU class 3 homeobox 2)
- Pparg (peroxisome proliferator-activated receptor gamma)
- Prkaa1 (protein kinase AMP-activated catalytic subunit alpha 1)
- Psap (prosaposin)
- Psd (pleckstrin and Sec7 domain containing)
- Ptp4a1 (protein tyrosine phosphatase 4A1)
- Pxk (PX domain containing serine/threonine kinase like)
- Rai2 (retinoic acid induced 2)
- Rasd1 (ras related dexamethasone induced 1)
- Rnf216 (ring finger protein 216)
- Sall3 (spalt-like transcription factor 3)
- Setd7 (SET domain containing 7, histone lysine methyltransferase)
- Slc19a2 (solute carrier family 19 member 2)
- Slc24a2 (solute carrier family 24 member 2)
- Slc44a1 (solute carrier family 44 member 1)
- Smarcd2 (SWI/SNF related BAF chromatin remodeling complex subunit D2)
- Smoc2 (SPARC related modular calcium binding 2)
- Socs6 (suppressor of cytokine signaling 6)
- Sphk2 (sphingosine kinase 2)
- Stim2 (stromal interaction molecule 2)
- Stimate (STIM activating enhancer)
- Stx6 (syntaxin 6)
- Tbc1d8 (TBC1 domain family, member 8)
- Tbl1xr1 (TBL1X/Y related 1)
- Tdp2 (tyrosyl-DNA phosphodiesterase 2)
- Tes (testin LIM domain protein)
- Tgfbr1 (transforming growth factor, beta receptor 1)
- Tmem196 (transmembrane protein 196)
- Tnrc6a (trinucleotide repeat containing adaptor 6A)
- Uba3 (ubiquitin-like modifier activating enzyme 3)
- Vps29 (VPS29 retromer complex component)
- Wdfy3 (WD repeat and FYVE domain containing 3)
- Wdr20 (WD repeat domain 20)
- Wnt2b (Wnt family member 2B)
- Ythdf2 (YTH N6-methyladenosine RNA binding protein F2)

Predicted targets, score 90 to 100 (49):
Acsl4, Arhgap12, Atg16l1, Cdk19, Chd5, Chst1, Clip1, Cpeb1, Csmd1, Dsel, Eda, Emx2, Enpp5, Fbxo48, Fibin, Fmr1, Gpr137c, Hprt1, Impdh1, Kbtbd8, Kdm2a, Laptm4a, Ldaf1, Lgalsl, Map3k12,
Mb21d2, Mid1ip1, Mphosph9, Mybl1, Neurog1, Phaf1, Pik3cb, Prkd3, Rap2c, Sfmbt1, Slc9a2, Snx2, Spart, St18, Tfcp2l1, Ubl3, Ulk2, Usp32, Usp8, Vps37a, Wee1, Wnk1, Zbtb4, Zfyve9

Transcript models since retired from RefSeq, score 80 or more (1):
- NM_001108304
